Organism: Homo sapiens
Source: miEAA, GO Annotations indirect mature

microRNAs (3):
hsa-miR-26b-5p, hsa-miR-484, hsa-miR-92a-3p

microRNA set: butyrate catabolic process (GO:0046359)
